Set: PMC2764635__F8
Species: Homo sapiens
Database: Harmonizome dataset PFOCR Pathway Figure Associations 2023
Description: Comparison of growth factor receptor signalling: This figure shows a comparison of ERK signalling from the EGF and Insulin receptors (Pathway Figure Optical Character Recognition, )
Study: PMC2764635
Link: https://pfocr.wikipathways.org/figures/PMC2764635__F8.html
Set type: pathway

Genes (7):
MAL, GRB2, EGF, CRK, EGFR, BRAF, RAF1
